# PMC8569715-mmc2.docx-0-DDR2 DDR2

Organism: Homo sapiens
Source: Enrichr library Rummagene kinases
Set type: gene sets mined from supplementary tables of open-access papers
Resource: https://rummagene.com/

Genes (19):
EP300, FANCA, EPCAM, FANCE, EZH2, FBXW7, ECT2L, DICER1, ERCC5, ERBB4, FANCD2, ESR1, ERBB3, FAS, TENT5C, DNMT3A, EGFR, ERBB2, FBXO11

Study: PMC8569715
